Organism: Homo sapiens
Source: DSigDB
Evidence: PubChem bioassay activity

Targets (2):
- SMN2 (survival of motor neuron 2, centromeric): Potency 28.1838 uM
- TDP1 (tyrosyl-DNA phosphodiesterase 1): Potency 14.581 uM

Compound: beta-Ccp
